Disease: Roberts syndrome
Species: Xenopus laevis
Database: Alliance of Genome Resources disease annotations
Description: A syndrome characterized by tetraphocomelia, craniofacial anomalies, growth retardation, intellectual disability, and cardiac and renal abnormalities that has material basis in homozygous or compound heterozygous mutation in the ESCO2 gene on chromosome 8p21.1.
Identifier: DOID:5325
Synonyms: Appelt-Gerken-Lenz syndrome; hypomelia hypotrichosis facial hemangioma syndrome; long bone deficiencies associated with cleft lip-palate; pseudothalidomide syndrome; RBS; Roberts-SC phocomelia syndrome
Parent terms: is a autosomal recessive disease; is a syndrome; is a Ectromelia; is a Hypertelorism; is a Craniofacial Abnormalities
Evidence codes: IEA electronic annotation

Associated genes (2):
- esco2.S (establishment of sister chromatid cohesion N-acetyltransferase 2 S homeolog): implicated via orthology, IEA based on ESCO2 (Hsa)
- esco2.L (establishment of sister chromatid cohesion N-acetyltransferase 2 L homeolog): implicated via orthology, IEA based on ESCO2 (Hsa)
